# regulation of cholesterol transport

Organism: Drosophila melanogaster
Source: Gene Ontology annotations
Aspect: biological process
Evidence codes: IDA direct assay

Any process that modulates the frequency, rate or extent of the directed movement of cholesterol into, out of or within a cell, or between cells, by means of some agent such as a transporter or pore.

Genes annotated directly (1):
- Npc1a (Niemann-Pick type C-1a): involved in, IDA PMID:18579730

Further genes annotated to more specific terms (1):
- LRP1 (LDL receptor protein 1)

Identifier: GO:0032374
Parent terms: is a regulation of sterol transport
Regulates: regulates cholesterol transport
Child terms with annotated genes: positive regulation of cholesterol transport (1); regulation of reverse cholesterol transport (1)
